Organism: Homo sapiens
Source: Harmonizome dataset DisGeNET Gene-Disease Associations
Set type: disease
Association: gene-disease associations curated from genetic association studies
Measurement: genetic association by data aggregation from genome-wide association and other genetic association studies

Genes (24):
GDF10, MAPT, NLRP3, CAMKK2, NR3C1, PRKAA1, STS, FGFR1, F2, CMKLR1, EPO, ACVR2B, SRGAP1, SLIT2, PRKAB1, UBQLN1, PYCARD, AGT, ADIPOQ, CD34, OLR1, ROBO1, PRKAA2, ANXA1

Set: Neonatal Hypoxic Ischemic Encephalopathy
Link: https://www.disgenet.org/browser/0/1/0/C3898147
